rRNA 3'-end processing
Escherichia coli K-12, Gene Ontology annotations

Any process involved in forming the mature 3' end of an rRNA molecule.

Identifier: GO:0031125
Synonyms: rRNA 3' end processing
Parent terms: is a rRNA processing; is a RNA 3'-end processing
Aspect: biological process
Evidence codes: EXP inferred from experiment; IEA electronic annotation; IMP mutant phenotype

Genes annotated directly (2):
- rph (truncated RNase PH): acts upstream of or within, EXP PMID:23532845 | involved in, IEA
- rnt (ribonuclease T): involved in, IMP PMID:7542780; IMP PMID:9917073
